Epicondylitis
Homo sapiens, Enrichr library Jensen DISEASES

Set type: genes associated with a disease
Resource: http://diseases.jensenlab.org/

Genes (13):
CLASRP CRYGB HFM1 LIPN MED15 NDUFB8 NPS SCARF1 SERPINI2 TAC1 TACR1 TADA3 YIPF7
